response to drug
Homo sapiens, miEAA, miRPathDB GO Biological process mature

microRNAs (65):
- hsa-let-7c-5p
- hsa-miR-1-3p
- hsa-miR-101-3p
- hsa-miR-1179
- hsa-miR-1181
- hsa-miR-124-3p
- hsa-miR-125a-5p
- hsa-miR-125b-5p
- hsa-miR-126-3p
- hsa-miR-130a-3p
- hsa-miR-133b
- hsa-miR-135a-5p
- hsa-miR-135b-5p
- hsa-miR-138-5p
- hsa-miR-140-5p
- hsa-miR-143-3p
- hsa-miR-145-5p
- hsa-miR-146a-5p
- hsa-miR-1471
- hsa-miR-148a-3p
- hsa-miR-153-3p
- hsa-miR-155-5p
- hsa-miR-17-3p
- hsa-miR-181a-5p
- hsa-miR-182-5p
- hsa-miR-196a-5p
- hsa-miR-196b-5p
- hsa-miR-199a-3p
- hsa-miR-199a-5p
- hsa-miR-19a-3p
- hsa-miR-200a-3p
- hsa-miR-200b-3p
- hsa-miR-200c-3p
- hsa-miR-203a-3p
- hsa-miR-205-5p
- hsa-miR-206
- hsa-miR-21-5p
- hsa-miR-212-3p
- hsa-miR-218-5p
- hsa-miR-22-3p
- hsa-miR-221-3p
- hsa-miR-223-3p
- hsa-miR-23a-3p
- hsa-miR-23b-3p
- hsa-miR-26a-5p
- hsa-miR-27a-3p
- hsa-miR-27a-5p
- hsa-miR-27b-3p
- hsa-miR-29a-3p
- hsa-miR-29b-3p
- hsa-miR-30a-5p
- hsa-miR-33a-5p
- hsa-miR-33b-5p
- hsa-miR-34a-3p
- hsa-miR-34a-5p
- hsa-miR-429
- hsa-miR-451a
- hsa-miR-494-3p
- hsa-miR-6074
- hsa-miR-663a
- hsa-miR-6826-5p
- hsa-miR-9-3p
- hsa-miR-9-5p
- hsa-miR-92a-2-5p
- hsa-miR-96-5p
